# protein-DNA complex

Organism: Homo sapiens
Source: miEAA, miRPathDB GO Cellular component mature

microRNAs (29):
hsa-miR-6756-5p hsa-miR-99b-5p hsa-miR-4766-5p hsa-miR-629-5p hsa-miR-31-5p hsa-miR-615-3p hsa-miR-1293 hsa-miR-34a-5p hsa-miR-760 hsa-miR-363-5p hsa-miR-221-3p hsa-miR-138-5p hsa-miR-5693 hsa-miR-6839-3p hsa-miR-6745 hsa-miR-6766-5p hsa-miR-2277-5p hsa-miR-8057 hsa-miR-4507 hsa-miR-193b-3p hsa-miR-1276 hsa-miR-29b-3p hsa-miR-100-5p hsa-miR-652-3p hsa-miR-6822-3p
hsa-miR-146a-3p hsa-miR-3940-5p hsa-miR-4483 hsa-miR-6748-5p
